Organism: Homo sapiens
Source: miEAA, NPInter mature

microRNAs (11):
- hsa-miR-136-3p
- hsa-miR-181b-3p
- hsa-miR-21-3p
- hsa-miR-4262
- hsa-miR-520a-5p
- hsa-miR-520b-3p
- hsa-miR-520c-3p
- hsa-miR-520d-5p
- hsa-miR-520e-3p
- hsa-miR-520f-3p
- hsa-miR-590-3p

microRNA set: ZNF101
